L-alanine transport
Mus musculus, Gene Ontology annotations

The directed movement of L-alanine, the L-enantiomer of 2-aminopropanoic acid, into, out of or within a cell, or between cells, by means of some agent such as a transporter or pore.

Identifier: GO:0015808
Parent terms: is a L-amino acid transport; is a alanine transport
Child terms with annotated genes: L-alanine transmembrane transport (5)
Aspect: biological process
Evidence codes: IBA biological aspect of ancestor; IDA direct assay; IEA electronic annotation; ISO sequence orthology; ISS sequence or structural similarity

Genes annotated directly (7):
- Sfxn1 (sideroflexin 1): involved in, ISS; IEA; ISO
- Slc1a4 (solute carrier family 1 (glutamate/neutral amino acid transporter), member 4): involved in, IEA; ISO
- Slc36a1 (solute carrier family 36 (proton/amino acid symporter), member 1): acts upstream of or within, IDA PMID:11959859 | involved in, IBA
- Slc36a2 (solute carrier family 36 (proton/amino acid symporter), member 2): acts upstream of or within, IDA PMID:11959859 | involved in, IBA
- Slc36a3 (solute carrier family 36 (proton/amino acid symporter), member 3): involved in, IBA
- Slc36a4 (solute carrier family 36 (proton/amino acid symporter), member 4): involved in, ISS; IBA; ISO
- Slc38a3 (solute carrier family 38, member 3): involved in, IEA; ISO

Further genes annotated to more specific terms (4):
Slc3a2, Slc38a4, Slc38a5, Slc7a8
